# positive regulation of melanocyte differentiation (GO:0045636)

Organism: Rattus norvegicus
Source: miEAA, GO Annotations indirect mature

microRNAs (12):
- rno-miR-1-3p
- rno-miR-141-3p
- rno-miR-15b-5p
- rno-miR-16-5p
- rno-miR-192-5p
- rno-miR-200a-3p
- rno-miR-200b-3p
- rno-miR-200c-3p
- rno-miR-215
- rno-miR-34a-5p
- rno-miR-429
- rno-miR-9a-5p
